Organism: Homo sapiens
Source: miEAA, miRPathDB GO Biological process mature

microRNAs (28):
- hsa-miR-1252-3p
- hsa-miR-125a-5p
- hsa-miR-125b-1-3p
- hsa-miR-133b
- hsa-miR-143-3p
- hsa-miR-15a-5p
- hsa-miR-184
- hsa-miR-193a-3p
- hsa-miR-199a-3p
- hsa-miR-205-5p
- hsa-miR-21-5p
- hsa-miR-214-3p
- hsa-miR-221-3p
- hsa-miR-26a-5p
- hsa-miR-27a-3p
- hsa-miR-30a-3p
- hsa-miR-30a-5p
- hsa-miR-30e-3p
- hsa-miR-33b-5p
- hsa-miR-34a-5p
- hsa-miR-3606-3p
- hsa-miR-3659
- hsa-miR-451a
- hsa-miR-505-5p
- hsa-miR-513a-3p
- hsa-miR-513c-3p
- hsa-miR-6826-5p
- hsa-miR-9-5p

microRNA set: apoptotic mitochondrial changes
